aflatoxins-related hepatocellular carcinoma
Homo sapiens, Rat Genome Database disease ontology annotations

A hepatocellular carcinoma that develops following exposure to aflatoxin.

Identifier: DOID:5022
Parent terms: is a hepatocellular carcinoma
Evidence codes: ISO sequence orthology

Genes annotated directly (2):
- EPHX1 (epoxide hydrolase 1): ISO PMID:6133380
- GGT1 (gamma-glutamyltransferase 1): ISO PMID:6133380
